GO term: cytoplasmic vesicle
Species: Schizosaccharomyces pombe
Database: Gene Ontology annotations
Description: A vesicle found in the cytoplasm of a cell.
Identifier: GO:0031410
Parent terms: is a intracellular vesicle; part of cytoplasm
Child terms with annotated genes: GARP complex (4); endosome (129); Golgi-associated vesicle (27); transport vesicle (31); coated vesicle (63); endocytic vesicle (11); cytoplasmic vesicle membrane (107); secretory vesicle (2)
Aspect: cellular component
Evidence codes: EXP inferred from experiment; IBA biological aspect of ancestor; IDA direct assay; IEA electronic annotation

Genes annotated directly (8):
- cis4 (Golgi zinc importer, CDF family, Cis4): is active in, IBA
- clc1 (clathrin light chain Clc1): is active in, IDA PMID:15546162
- ptn1 (phosphatidylinositol-3,4,5-trisphosphate3-phosphatase Ptn1): located in, EXP PMID:15249580; IEA
- sec8 (exocyst complex subunit Exo4): located in, EXP PMID:16141239; IEA
- sip1 (Pof6-interacting protein Sip1 AP-1 accessory protein): located in, EXP PMID:11859360; IEA
- SPOM_SPCC297.05 (diacylglycerol-binding protein): is active in, IBA
- vps29 (retromer complex subunit Vps29): located in, IEA
- vps45 (vacuolar sorting protein Vps45): located in, IEA

Further genes annotated to more specific terms (194):
atg15, sst6, sec26, apl6, vps35, vps11, chc1, bro1, SPOM_SPCC613.03, hsp9, aps2, sec74, gid4, vps32, erv29, aut12, cnt6, SPOM_SPAC16A10.03C, ret2, vps901, psy1, vps36, fab1, apl1, trs20,
sec22, uso1, sst2, ent1, SPOM_SPAC824.09C, pdh1, ypt7, trs130, sst4, vps55, trs120, apm1, dot2, vps28, sec71, psd3, SPOM_SPAC23D3.13C, vps24, neo1, ist1, pik3, aps3, ypt2, sec21, mug33,
cfr1, vas2, sec28, lcb4, vps26, SPOM_SPBC1709.03, emp70, vac14, atg20, emp46, pep7, SPOM_SPCC126.08C, pep3, vps16, avl9, mug89, apl5, ret3, rer1, erp5, SPOM_SPAC1805.10, end3, yap18, ypt71, vti1,
vps68, SPOM_SPAC15A10.06, bos1, apl3, vps33, vps8, trs31, did4, tca17, trs65, vps3, got1, cmp7, vrg4, apm3, yip3, ryh1, vps54, pps1, atg24, any1, sec24, tlg2, atg1803, erv14,
vps20, end4, bet3, vps52, sec16, vsl1, tda3, btn1, trs33, ypt5, sfp47, vps1302, ubp4, sec31, atg9, emp24, apl4, isp6, sec2302, atg6, atg1801, SPOM_SPBC19C7.11, pxa1, vps25, hrf1,
cdc42, alx1, vps1301, erv46, sec231, erp2, arc5, did2, vps17, pep12, apm4, lap2, vps5, apl2, vta1, cor1, erv41, SPOM_SPBC887.02, erv25, cop1, vps51, vps38, bet5, tlg1, akr1,
SPOM_SPAC1F5.03C, pan1, exo8, snx41, hse1, bch1, vps41, lsb6, sec72, syp1, crn1, fsv1, SPOM_SPBC32H8.01C, vps4, gyp51, syb1, sar1, muk1, dnf1, atg2402, shd1, snx3, ypt3, nbr1, vps53,
trs23, rbd4, dop1, sfb3, svp26, mvp1, vps15, cnt5, sec27, ape2, ent3, vps10, vma21, pib1, sec13, mrl1, glo3, vps60, rav1
